Relations of Homo sapiens NEK11 in MSigDB transcription factor motif sets, through Pathway Commons

NEK11 has its expression controlled by FOXO4; ONECUT1.